Organism: Homo sapiens
Source: Enrichr library Enrichr Users Contributed Lists 2020
Set type: gene lists contributed by users
Resource: https://maayanlab.cloud/Enrichr

Genes (31):
ADAMTSL4, AFF3, ASTN2, CAMK1D, CEP170, CPS1, ECM1, ERBB3, FHL5, FUT9, LRP1, MAD1L1, MAU2, MRPS21, NLGN1, NOL4L, PHACTR1, PLD5, RABGAP1L, RC3H1, RDH16, RPRD2, RPS26, RPS26P11, SDCCAG8,
SDR9C7, SORCS3, SPATA16, STAT6, TARS2, UFL1

Gene list: inflammation
